Organism: Homo sapiens
Source: DGIdb

Targets (4):
- PAK4 (p21 (RAC1) activated kinase 4): inhibitor; GuideToPharmacology
- PAK3 (p21 (RAC1) activated kinase 3): inhibitor; GuideToPharmacology
- PAK2 (p21 (RAC1) activated kinase 2): inhibitor; GuideToPharmacology
- PAK1 (p21 (RAC1) activated kinase 1): inhibitor; GuideToPharmacology

Compound: FRAX486
